Organism: Homo sapiens
Source: Harmonizome dataset DisGeNET Gene-Phenotype Associations
Set type: phenotype
Association: gene-phenotype associations curated from genetic association studies
Measurement: genetic association by data aggregation from genome-wide association and other genetic association studies

Genes (30):
- LRAT (lecithin retinol acyltransferase)
- LCA5 (lebercilin LCA5)
- RP1 (RP1 axonemal microtubule associated)
- KIZ (kizuna centrosomal protein)
- AIPL1 (AIP like 1 HSP90 co-chaperone)
- TPP1 (tripeptidyl peptidase 1)
- EYS (EGF-like photoreceptor maintenance factor)
- FLVCR1 (FLVCR choline and heme transporter 1)
- CLRN1 (clarin 1)
- CLN3 (CLN3 lysosomal/endosomal transmembrane protein, battenin)
- RPGRIP1 (RPGR interacting protein 1)
- MT-ATP6 (mitochondrially encoded ATP synthase 6)
- NUP62 (nucleoporin 62)
- CRB1 (crumbs cell polarity complex component 1)
- IMPDH1 (inosine monophosphate dehydrogenase 1)
- MYO7A (myosin VIIA)
- NR2E3 (nuclear receptor subfamily 2 group E member 3)
- PROM1 (prominin 1)
- NRL (neural retina leucine zipper)
- RP9 (RP9 pre-mRNA splicing factor)
- USH1C (USH1 protein network component harmonin)
- TULP1 (TUB like protein 1)
- PPT1 (palmitoyl-protein thioesterase 1)
- CRX (cone-rod homeobox)
- ADAR (adenosine deaminase RNA specific)
- PDE6D (phosphodiesterase 6D)
- PRCD (photoreceptor disc component)
- CERKL (CERK like autophagy regulator)
- POMGNT1 (protein O-linked mannose N-acetylglucosaminyltransferase 1 (beta 1,2-))
- HSD17B4 (hydroxysteroid 17-beta dehydrogenase 4)

Gene list: Electroretinogram
Link: https://www.disgenet.org/browser/0/1/0/C1855685
